# fatty acid amide hydrolase activity

Organism: Aspergillus nidulans FGSC A4
Source: Gene Ontology annotations
Aspect: molecular function
Evidence codes: IBA biological aspect of ancestor

Catalysis of the hydrolysis of a fatty acid amide to yield a fatty acid.

Genes annotated directly (1):
- ANIA_09138 (putative acetamidase): enables, IBA

Identifier: GO:0017064
Parent terms: is a hydrolase activity, acting on carbon-nitrogen (but not peptide) bonds, in linear amides
